# Tight Junctions

Organism: Homo sapiens
Source: miEAA, miRWalk Organs mature

microRNAs (6):
- hsa-miR-203a-3p
- hsa-miR-595
- hsa-miR-155-5p
- hsa-miR-212-3p
- hsa-miR-483-3p
- hsa-miR-1-3p
